Organism: Homo sapiens
Source: miEAA, MNDR precursor

microRNAs (12):
- hsa-mir-151a
- hsa-mir-451a
- hsa-mir-1184-1
- hsa-mir-486-1
- hsa-mir-203a
- hsa-mir-124-3
- hsa-mir-1972-1
- hsa-mir-371a
- hsa-mir-664a
- hsa-mir-124-2
- hsa-mir-663a
- hsa-mir-509-1

microRNA set: Anemia Sickle Cell
